Organism: Caenorhabditis elegans
Source: WormEnrichr library GO Cellular Component AutoRIF
Set type: genes linked to the term through PubMed papers that mention both

Genes (53):
- mex-5 (Zinc finger protein mex-5)
- pie-1 (Pharynx and intestine in excess protein 1)
- unc-83 (KASH domain-containing protein;Nuclear migration protein unc-83)
- par-3 (PDZ domain-containing protein;Partitioning defective protein 3)
- mig-10 (Abnormal cell migration protein 10)
- atfs-1 (Stress activated transcription factor atfs-1)
- unc-73 (CRAL-TRIO domain-containing protein;DH domain-containing protein;Rho guanine nucleotide exchange factor 26;Triple functional domain protein)
- cdh-3 (Cadherin-3)
- unc-22 (Twitchin;non-specific serine/threonine protein kinase)
- cyc-1 (Cytochrome c domain-containing protein)
- mex-1 (C3H1-type domain-containing protein)
- hsp-16.2 (Heat shock protein hsp-16.2;SHSP domain-containing protein)
- skn-1 (BZIP domain-containing protein;Protein skinhead-1)
- sir-2.1 (NAD-dependent protein deacetylase sir-2.1)
- exc-4 (Chloride intracellular channel exc-4)
- hsf-1 (Heat shock transcription factor hsf-1)
- aak-2 (5'-AMP-activated protein kinase catalytic subunit alpha-2)
- nhr-49 (NR LBD domain-containing protein;Nuclear hormone receptor family member nhr-49)
- lin-3 (EGF-like domain-containing protein;Protein lin-3)
- wah-1 (Pyr_redox_2 domain-containing protein)
- ador-1 (G-protein coupled receptors family 1 profile domain-containing protein)
- zmp-1 (Matrix metalloproteinase-A)
- ubc-18 (Ubiquitin-conjugating enzyme E2 ubc-18)
- isp-1 (Cytochrome b-c1 complex subunit Rieske, mitochondrial)
- aak-1 (5'-AMP-activated protein kinase catalytic subunit alpha-1)
- tiar-2 (RRM domain-containing protein)
- egl-43 (Zinc finger protein egl-43)
- ubc-22 (UBiquitin Conjugating enzyme)
- vha-20 (Renin receptor-like C-terminal transmembrane spanning segment domain-containing protein)
- nud-1 (Nuclear migration protein nudC)
- atgl-1 (PNPLA domain-containing protein;Patatin-like phospholipase domain-containing protein atgl-1)
- hsp-12.6 (SHSP domain-containing protein)
- par-1 (Serine/threonine-protein kinase par-1)
- sod-3 (Superoxide dismutase)
- unc-84 (Nuclear migration and anchoring protein unc-84)
- osr-1 (TPR_REGION domain-containing protein)
- exl-1 (Chloride intracellular channel exl-1)
- rpb-7 (DNA-directed RNA polymerase II subunit RPB7)
- pos-1 (RNA-binding protein pos-1)
- fos-1 (Transcription factor fos-1)
- daf-16 (Forkhead box protein O)
- him-4 (EGF-like domain-containing protein;Ig-like domain-containing protein)
- chn-1 (E3 ubiquitin-protein ligase CHIP)
- jnk-1 (Stress-activated protein kinase jnk-1)
- hsp-12.3 (SHSP domain-containing protein)
- rsef-1 (Ras and EF-hand domain-containing protein homolog)
- sek-1 (Dual specificity mitogen-activated protein kinase kinase sek-1)
- age-1 (Phosphatidylinositol 3-kinase age-1)
- nud-2 (Protein nud-2)
- nhr-31 (Nuclear hormone receptor family member nhr-31)
- unc-53 (Adapter protein unc-53;Calponin-homology (CH) domain-containing protein)
- lig-4 (DNA ligase IV)
- ubc-20 (UBC core domain-containing protein)

Set: nuclear body (GO:0016604)
